calmodulin-activated dual specificity 3',5'-cyclic-GMP, 3',5'-cyclic-AMP phosphodiesterase activity
Macaca mulatta, Gene Ontology annotations

Catalysis of the reactions: 3',5'-cyclic AMP + H2O = AMP + H+ and 3',5'-cyclic GMP + H2O = GMP + H+; this activity is activated by binding to calcium-bound calmodulin.

Identifier: GO:0004117
Parent terms: is a 3',5'-cyclic-AMP phosphodiesterase activity; is a 3',5'-cyclic-GMP phosphodiesterase activity
Aspect: molecular function
Evidence codes: IBA biological aspect of ancestor; IEA electronic annotation

Genes annotated directly (3):
- PDE1A (phosphodiesterase 1A): enables, IEA; IBA
- PDE1B (phosphodiesterase 1B): enables, IBA; IEA
- PDE1C (phosphodiesterase 1C): enables, IEA; IBA
